Organism: Homo sapiens
Source: Enrichr library Jensen TISSUES (part 2 of 6)
Set type: genes or proteins expressed in a tissue or cell type
Resource: http://tissues.jensenlab.org/

Genes, continued:
NSUN7, SDAD1, KRT39, CNNM3, DNM3, G6PD, FAM53C, OTUD3, FRMD1, STK39, RAB6C, LIMK2, RRP36, MOSPD3, MEF2B, TSEN15, GBP5, PAM16, DCAF7, KNSTRN, PRR3, IBA57, SLC6A15, CDC45, CLRN2,
RHD, RBM18, RPAP3, MYRIP, NPHP4, PIM1, ABHD14B, SEC31A, SERINC2, ZNF609, LTBR, SMN1, METTL17, PLB1, GLOD5, ZFHX3, CREB3L4, FAM86C1P, GIPC1, SKOR1, DCAF12L1, IL11RA, OSBPL9, CALML5, RSBN1L,
ETNK1, BPIFB6, TJP2, MYOM1, SUCLA2, MED12L, NCEH1, NBEA, NTRK2, CD160, PRR13, NOX4, LENG1, TMEM254, VKORC1L1, ZC3H12B, IGSF8, STX2, RFLNB, MRAP, WIPF1, SLCO6A1, SAAL1, NAP1L6P, PALM2AKAP2,
ARAP3, SIMC1, NTAN1, SNRPA1, KCNB2, TMC3, XPOT, ZC3H14, FBLIM1, DTD2, TREH, ZDHHC11B, MIB2, PPP1R18, CSRP2, MEF2D, GALNT6, ATRNL1, MESD, GDI1, DEAF1, CYBRD1, FRK, UBE2B, GARIN2,
ECT2L, RITA1, MGAT4B, CCT2, SS18, UBXN11, MRPL9, PIK3CA, UBASH3B, DCTN5, YJU2B, TLR3, DMRT3, RNF133, KCNJ13, LCN10, NPAS3, SIRAL1, CPLANE2, NFE2L2, PTPRC, HOXD9, RSPH9, CA2, COA3,
CCHCR1, CAMK2G, TSPAN12, SMPD3, NEFM, STX8, IFT122, HAAO, SCD, GAP43, PRPSAP1, ADORA2A, CYTIP, SCUBE1, PIP4K2B, FLRT3, MAP9, ZNF280D, WDR20, IPO11, SYNCRIP, SLC35F2, ISOC1, PNPLA2, CISD1,
RNF19B, CLDND1, PCDH12, ITIH3, TSPAN4, EAF1, SLC39A6, ARIH2, ROPN1, TBCCD1, FBXO48, STAG3, BTN2A2, PCDHB15, SPTAN1, ZNF250, H3C4, IKBKE, APOE, HLA-DPB1, RNF217, STON1, RNASEH1, PPP1R16A, CST3,
SALL2, SLC35D2, SEMA6C, BLM, OTULINL, ANO2, KCNJ6, RCHY1, ATP6V1B2, BRF2, PZP, CUZD1, FGFBP2, ANTKMT, ZBTB17, H2AC13, DLGAP1, MFSD6, CARD10, TPP1, CISD2, SHB, SCRN2, RFC3, CHTF8,
LINC03042, UPF1, GLYCTK, KLHL26, TRIOBP, MRPS15, ZNF526, RNF6, PPHLN1, SAMD1, MAP3K6, FZD1, RBMXL1, ZNF644, NSUN4, LPCAT2, FAM241A, ARHGEF9, SLITRK1, ODC1, LDB2, NOL6, TRAK2, ANKRD6, PTGES3,
CA14, ZNF546, CLPSL2, NLRP13, ASB13, SPINDOC, CREB3L2, KIF15, SLC12A4, PROK1, FN3K, IL32, RNPEPL1, LENG8, IGF2BP1, POLR2K, GPSM1, OR5L2, GNLY, OR10Q1, PCDHB16, PRKX, CACNA1C, C15orf32, PLD6,
RTL6, PPME1, PITPNA, NOTCH2, RFT1, HID1, PAPSS2, SOX5, KLF2, EEF1A1, FEM1A, AKAP13, STOM, FBXO33, SRFBP1, ARHGEF26, ZNF684, FOXM1, C7orf57, KRCC1, ZNF22-AS1, RAB1B, ITGA2, TUT4, ARX,
EPO, DYNC2I2, CGN, FRG1BP, PGF, PLXDC1, YTHDF2, SERPINA7, CDH4, PLPP4, EBF4, STEEP1, MCM9, RAB17, COL3A1, GIT2, ZNF704, NUP210L, MCUR1, PRR15L, HDHD2, NCR3LG1, GABRG1, CHUK, USP44,
NDUFAF5, MEF2C, RASSF4, OPALIN, GJD2, TIMCC, MAP7D1, MXRA7, PTDSS1, AKR1B1, PLA2G2A, THAP1, FKBP7, OR5L1, ANKDD1A, RUBCNL, CDT1, FAM185A, BEST3, SLC27A2, TMEM201, AHCYL2, SELENOI, ZNF343, LIN7B,
FTH1, ARL4A, LEMD3, RBBP7, FANCG, FBXO10, MAGT1, MAP3K20, TLN1, KAT2A, ZNF589, DEFB125, MIF4GD, WDR48, VSIG4, C21orf140, RNASE4, TP53BP1, TCEAL7, SERPINC1, EHMT1, UBA5, SESN1, FMO2, LRP4,
BTG2, TMC4, PPP1R14C, TMEM141, PIGO, CATSPERZ, ZNF619, SERPINB3, CDC42EP4, CBX1, ERN1, ZNF114, OLA1, PSMD4, SVIL, ST6GAL1, IFT172, OGFOD2, RPTOR, UBE2Q1, ATP5PB, LONP2, CSMD2, ANAPC16, HSPA12A,
TSPAN11, ASRGL1, TMEM237, FERRY3, ATP1B2, USP17L5, CNOT7, BNIP1, TSPAN6, KCNN3, ALK, RRP1B, DNAJB11, MAZ, NAA60, POTEJ, RBM43, IMP3, IGFBP1, RPS2, ELMOD2, SLC2A13, CENPB, DYSF, WT1,
PARVG, MT-ND3, RPS6KA6, ATP5F1E, GSTA3, NAPRT, SCN3B, CACNA1A, VAV3, AGBL1, H2AC19, ADAMTS2, RHOT1, SLC15A3, GARRE1, PKNOX2, TMCO4, ZNG1F, CHD5, CFAP44, PDCD6, ATP1A2, ZNF205, FCRL5, CD47,
PLA2G4A, KDM2A, PDE8B, FRS3, SNTA1, MET, OR51J1, HUS1, FMNL3, FAM9B, HOXD11, LIPN, FHIT, FGFRL1, TMEM116, RIMKLB, PKP1, ACVR2B, DNAAF8, PDZK1, C6orf89, RP9, KCNMB2, RGP1, RXFP3,
KLRK1, DNAI3, SLC9A9, MTHFD1, SOX13, ZC3H7B, APOC1, JUND, LOC101060037, CDK19, NIP7, PLD1, PRDX3, ZNF35, SESN3, DRD5, NRP1, CIMAP3, VPS28, RAD51AP1, SPI1, MDP1, ERCC5, PCSK6, PRRG3,
SPSB3, PCCB, NPLOC4, SNAP47, TNFAIP3, GAPDHS, KCNH4, UBA1, THOC5, CX3CL1, PNPLA4, ERBIN, RBM19, ZBTB6, ROR2, HLCS, NDUFA8, ANK3, RPS6KA1, FNIP1, MYH10, ZNF541, CEACAM19, KIAA0753, ILF2,
BDP1, Q8N843, DPYS, USP8, BUB1, SCAPER, KCMF1, FOXP1, LCA5, TMEM92, FAM3C, MYNN, LMNTD1, RMDN2, SMARCA4, PTTG1, TSNAXIP1, RAX2, ZBTB35, SLC10A7, RNF31, FAM193A, IL17D, KCND2, GPC4,
FRAT2, SYNDIG1L, BLZF1, NOXA1, STK38, AKAP9, TMEM231, TAGLN, ZFYVE28, KLHL9, SLC44A2, TBCE, EHMT2, PDZD2, DNAJA4, ARAF, NTPCR, KIRREL3, ATP6V0E1, ZNF565, ZNF181, BORCS7, ZNF221, ZNF816, ABL2,
NAV1, FUT2, PPP1R15A, HSPD1, PRDM5, CTNND2, LYPD2, AKT1, CTSG, QKI, SEZ6L, ELFN2, C16orf86, VDAC3, CETN3, MRPS12, DNAAF1, OTUD1, UBE4A, GYPC, GPHA2, TRMT10A, ZNF70, FAM3A, TUBB2B,
ACE, TGOLN2, ADH1A, PAX2, MINPP1, VWA1, NDUFS5, TMC5, SUPT7L, CLOCK, FGF3, TSPY2, SPTY2D1, SRPX, CCDC136, SLITRK4, EML6, PTBP1, TTC16, RBFOX2, MAST2, LOC100288336, ZNF730, GMPS, LCT,
CPM, DIRAS1, BHMT, UBAP2L, EFEMP1, FBXO22, NCOA3, EGR3, CLSTN2, CSH2, RPN2, MAGEA11, EFCAB5, RXYLT1, CDR2, GRAMD1B, NOL4L, ABR, SPAG17, IMP4, RHEBL1, MYO1D, MBLAC2, C6orf120, VCF2,
PLPP1, NMNAT2, COPS9, MCPH1, STXBP5, PCYT1A, COL2A1, PCCA, TOM1L1, PRKD3, ZNF599, FAM174B, TIMD4, APOL5, ZNF282, BBOF1, CD5L, ZNF668, CABYR, DNAJB4, TRIM73, KIAA1328, NDRG4, ANKRD33B, KIAA0825,
CSPG4, PDCD2, CIB2, ABHD4, DMRTA2, ERLEC1, WDR43, CD8A, ZNF512, MTMR3, PHLDB1, TMEM39B, VIPR1, CTTN, EPHA8, HYLS1, CELF5, SLC39A10, COXFA4, NPEPPS, ZBTB38, DNAAF10, DIPK2B, FOXJ3, UNC93A,
RBMX2, IRGQ, PSENEN, SIK1, FGF4, P4HA2, SSX5, DHFR2, PCMT1, STX10, HORMAD1, RAP1B, ARHGEF2, MEIS3, SLIRP, NUP153, RAP1GAP2, SMIM24, WWC1, ZNF398, DENND1B, TSPOAP1, H3C14, EIF3K, APBB3,
FAM167A, KCNJ4, LRRK1, ARMCX4, TAOK2, KRT8, CENPT, FBXL5, SLC25A17, KAT7, BIRC6, RAPGEF1, ISX, HAND2, RELL1, RASGEF1C, RAB11FIP3, YBX3, ARMC10, GC, SF3B4, OR2W3, PCNP, PYROXD2, UBE2W,
DCPS, B9A019, HSPB6, PLG, G6PC3, ADCK1, MPO, PSMB8, GPR153, DAZ2, MOB3C, TRMT1, TM7SF3, CACNB1, ZNF451, FGG, FAM131A, ST6GAL2, COX14, JAM2, RTTN, ADAT2, SFRP1, CD244, ATP11A,
DLK1, SERPINB1, IFFO2, SLC35B3, RNF122, LINC01548, METTL3, MBD3L2, PDIA4, NOB1, SLC40A1, ARMH1, OR51M1, TBP, EPHB3, TCF19, ELN, RPF1, YI025, NLRP2, ZBED8L, NXPE3, WNT7B, B9D2, ZDHHC15,
RSRP1, GDPD3, DNAJC13, PYGB, PEDS1, CMBL, TRAPPC9, CNOT6L, ABI3BP, AFAP1L2, THG1L, RPP21, BTF3L4, MUC12, CLHC1, ZNF716, CMTM7, SLCO5A1, HAPLN3, CORT, ARL13A, ZNF345, MAPK8IP2, PPM1E, C1QB,
SAMD15, GCNT7, PURG, MSH2, ZBED10P, DDHD1, TNFRSF25, ECPAS, VAT1, IQSEC3, MMAB, QRSL1, HOXA5, FOXD4L4, CLEC11A, MINK1, RPL22L1, IGFL3, PLCD4, B1AKH7, GNAT1, TOP1MT, SEPSECS, PRDX6, CNOT3,
SPAG11B, ITGB2, ABHD13, A1CF, SFPQ, CLRN1, SPATA17, GNPAT, PSEN2, KLK1, ZNF483, PTPN11, GSTM2, SYDE1, NDUFS3, ZNHIT6, INIP, KIRREL1, TNNI1, NAA11, SLIT3, RBM15, NDUFV1, ZNF606, DDB1,
RAB28, ATRX, PGD, ZNF709P, RBM12B-AS1, TCEAL2, SNRNP40, MTRF1L, XPO4, FSD1, RAET1E, SNRNP35, MTHFD2L, TLK1, SLC23A1, DDAH1, CACNA2D4, CABLES2, DARS2, TSR2, C2CD2L, SIM1, HSD11B2, GFUS, MRPS2,
TMX1, INPP5B, DIP2C, UNCX, MICU3, NCBP3, TCEAL8, GPR37, CDK13, SSX4B, BACH1, YIF1B, LPCAT1, OLFM3, MAPRE2, ATP8B4, SUPT20H, LPAR3, MED25, FAHD2A, CTDP1, OR51T1, ZNF25, EIF5, SSX2,
LIPC, MAP2K6, SGPL1, SHTN1, OGFRL1, SEMA5A, RAB40B, TOPBP1, PLEKHM2, ATP6V1H, C11orf71, CCDC89, FBXO28, PICK1, GID8, PPP6R2, TRPC4AP, SLITRK5, TMEM242, NCAPH, CARNS1, DDX5, PRSS21, LGALS9, DDOST,
MAPK9, MYPOP, ZC3HC1, ZBTB45, SPART-AS1, SRGN, CENPL, BCAT1, ITGA8, TMEM54, ACOX2, SPIRE1, DERA, KLHL23, KCNK16, GLYR1, SIVA1, SLC20A2, RPL39, NAGA, GALNT15, MSTN, CRYBA2, KLC4, HSF2BP,
SHQ1, DDX28, PRKCH, TBC1D3B, MYO3B, MROH2A, CLRN3, BCAR1, STARD8, LRP3, GNB2, FTCD, NOP58, E7EQL1, ASPHD1, DUS3L, MXD4, UGGT2, TUBGCP6, CXCR5, DAP3, EPS8L2, KRR1, UROD, EI24,
KRT32, FSD1L, SGSM1, ZNF507, ZNF98, ZNF248, USP50, MAP10, COX6A1P2, RAB15, DENND2C, ZGLP1, RIPPLY3, MX1, TIFA, MAL, SNAPC1, CYTH1, GYG2, USP47, AKAP8L, SLC45A3, VAMP7, VPS52, NGDN,
LAMC2, IL36R, FDPS, PRPSAP2, NDUFS2, ZNF454, TNFSF4, H7BYR5, ACTL8, WNT5B, SEC23IP, CNTD1, OSTC, ACAA2, RHOA, AL583828, SLC9D1, ZFYVE27, DLEU2L, SLIT2, ELOB, PRSS3, SP110, HTRA2, DNAJC2,
PLAAT1, AP5S1, UNC13D, GEMIN7, SRPRA, CNTN5, GOLPH3L, H2AC8, HEY1, PNPLA8, PCYT1B, RAD21L1, PMEPA1, GP2, ITPRIP, MYO1F, TP53RK, USP30, HRH1, ATXN7L1, ZNF441, UAP1, PPP2R5A, SIX2, USP21,
TNPO2, ZNF639, HADHA, LDLRAD4, TMEM177, ZNF442, CFAP70, RBP5, CHRNB2, MAPK1IP1L, BSPH1, BMS1, SLC35G2, WDPCP, CD300LG, DRAM1, PRELP, PIM3, MOGS, GYPA, ACSL5, ACAP1, CORO2B, HLA-DRB1, ZBTB8A,
CREM, APOL2, FAM135B, ATF7IP, SNRPE, CCNE2, SGCD, APBA1, INTS7, ADGRG4, SLC35E2A, RANGAP1, PROM1, BORCS8-MEF2B, RFX7, NSMCE3, REEP5, TIAM1, HIF3A, TNFRSF13B, ALG10B, MAGI1, DENND4C, DOHH, PLEKHF2,
MTMR8, ZFYVE1, HSP90B1, RNF150, LELP1, FAM219A, CSK, RERG, GEN1, TUBB4B, NPDC1, PEG3, SCIMP, MAGEB10, ABCC3, Q6ZRK0, SNAI2, LMNTD2, MR1, DERL1, HDAC7, BCKDK, AC092811, TENT5D, MREG,
KCTD15, SLC16A7, ZBTB7C, SLC38A5, SMAD3, CMTM8, OGFOD1, PREX1, UBE2K, NUP98, TEX11, CAVIN3, PSMB9, RASGRP1, DSCAM, ALKBH1, CCDC28A, ESAM, BBLN, EDA, CORO7-PAM16, CALHM5, OTUD4, ALKBH8, SIAE,
SRMS, UPK3B, DDX52, TRIM65, NGFR, TNS2, MGME1, CLK4, DDIT4, CEP15, VASH2, MSL1, HGD, TRAPPC12, ALKAL2, CD4, MSMO1, ODR4, C17orf107, RRAS, TMEM196, CYSTM1, UTP4, CT47A6, OR56B4,
POLD3, RBPMS2, CDSN, INSIG1, EFCAB3, AMMECR1, FAM20B, SETD9, ANPEP, RIN3, NARF, GPR137C, SDE2, DEFB133, MT2A, CRHBP, CLINT1, ADAM2, AJUBA, KAT6B, NPEPL1, TCF12, NDUFAB1, DNAH3, OSBPL5,
YES1, USP17L18, CDKN1C, NFATC4, SLK, AQP1, SLC44A3, GDPGP1, ZNF224, PDE7A, TRAPPC13, TRIM68, SERHL2, LZIC, EOGT, ALDH1A2, MACROH2A1, POP1, KIF6, ADGRL3, TOM1L2, DGKQ, KRI1, ZNF845, RBM28,
GOLGA7, HLA-DRB5, MAEL, METTL6, PTGIS, NADK, LIPE, ST6GALNAC1, NT5C, OMG, CTBP1, RTL8B, TMEM132A, DCTD, TYW3, EPCAM, TFR2, DCTPP1, ZNF326, ZNF281, CCT3, ATF3, SERPINF1, GAPT, SEPTIN10,
NIPAL2, DAZ3, FGL2, SLC11A2, SLC35A1, SRRM2, CT47A12, LOC100128264, FZD2, ATOH8, LRRC69, CHRM2, CXCL13, ZNF443, PALM3, ADGRG6, ZNF572, SMIM23, ZBTB26, CTU2, CPSF4L, ZNF852, EPN1, HSPA1B, LDHB,
NEDD4, PPP3CC, SLC22A15, ADAMTSL4, ICE2, TRIM45, ZC3H13, BPHL, ZNF169, ABCC4, ACTL6B, GMFG, RSRC1, PUS3, ATP5MG, SENP2, AARD, KANK4, ZNF366, REST, UPK1A, SSNA1, FAM162B, SPATA31A1, RTN2,
WFDC8, FBXW8, RFPL1, ATP6V0D1, GPT2, ASB9, ANXA3, FBH1, MRPL52, ZNF165, PDE5A, TRIM35, MRC2, BRSK1, DMRT1, C11ORF48, ERCC3, ZNF812P, LPAR4, MIGA1, PLAUR, ASZ1, MMADHC, TIPARP, METTL2B,
ISCU, PSME1, KMT5A, RAB24, H2AX, TALDO1, RBM6, DBT, CHCHD7, XYLT1, HPS3, SNCB, ZNF404, PTRH1, GMPR, CLDN1, ITGBL1, NKX2-2, OIP5, DSCC1, SLC7A6, VWA5B2, NPC1L1, MYO7B, CIMIP1,
TWSG1, PRRT4, INO80B, TAMM41, POTEG, SHISA4, VIL1, RPGRIP1L, EPSTI1, LYPD3, RGPD5, CELA3A, DNAJB12, KRTCAP3, YTHDC2, DHPS, PROSER3, UHMK1, C1orf116, CD19, ADAMTS18, HOXC10, ANK1, PGAP2, SLC2A9,
MAN2A2, LRCH4, TANC2, AGBL4, OGG1, TSTD2, S100Z, HMGXB4, SKIDA1, BEX1, NDUFA9, KIF26A, CDAN1, NME5, ELAPOR2, RETSAT, ARL2, GPI, YPEL5, FUBP3, CKMT1B, TIE1, MON1A, FADS2, NCOR1,
ZDHHC11, GALT, P2RY2, CCND1, TACC1, POLR2G, MCFD2, TTL, ADAP2, SPRY2, CTH, MAP2K7, HMGCR, ZFAND1, TAF4B, MOB3B, CANT1, STAG1, SLC66A1, CCDC68, DAO, SYBU, SERPINB9, AGO1, ROR1,
S100A10, DNAJA3, RET, TSPO, PGAP3, ARHGEF10, PPP4C, NSUN3, SPC24, PARD6G, ATR, GPR45, DRICH1, HSPA12B, MYL3, LTB4R2, LONRF3, LRP12, UBE3D, ANAPC11, MRPS33, RGL1, CRABP2, ZSWIM9, PEX6,
LRRC37A3, RIOK3, PRICKLE3, NDUFB3, STRA13, CDKN2A, TMEM255B, TP53I13, ZNHIT1, ZC3H12C, TMEM179B, TRIM3, F9, ALOX5, HSDL2-AS1, PHF10, RPL23, TRAFD1, CCDC154, RICTOR, PPM1H, KRT9, HNRNPUL1, HSF4, MANSC1,
METAP1, GPX5, FLG2, KIR3DX1, TENT5B, ZXDA, PTK2B, TUBGCP2, FCRL4, SERTAD1, LOC100131514, SLC52A2, CTNND1, NHSL2, MKX, IL37, MSL3, NXN, SERPINB5, GPC1, NT5E, ZNF502, MN1, DNAJC5G, SH3YL1,
SLC22A25, GLRX2, ATG16L2, NCOA1, ADD1, TFB1M, PIWIL4, GDF11, AFM, SPACA5B, ACTR1A, CHD8, DGCR6L, CFAP251, SIGLEC10, ATP6V0E2, LGI2, SPATA45, DRC10, GNL1, RCBTB1, ALLC, SESN2, RAB6A, RMI1,
ASB3, PDPR, CA8, TMPRSS15, RNFT2, RGPD2, PEMT, AATF, FABP7, C10orf67, CCL19, SLC5A2, TRIM46, MDGA1, MRPL38, EVA1C, FLNB, ZNF140, NXNL2, MNT, CMTM3, UQCRH, TMEM219, LY75-CD302, IP6K2,
EDNRA, GRSF1, GLDN, KLHDC4, MAFF, CDX4, KLK5, EPB41L4A, PXDNL, CNDP2, CCL4, MRPL50, B4GALNT1, CUL3, ZNF81, CENATAC, LHFPL2, GALNT3, OR6F1, AIP, GTPBP3, BFSP1, TCF21, SOCS5, IZUMO3,
TRIM56, SLC25A1, DOCK7, PTGFR, DPPA4, TVP23C, RAD50, TMEM151B, MAGED4, EME1, RFC2, MRPL35, PTCD2, HYKK, LSM10, CASP7, IKBKB, DDX24, C3orf49, MTTP, PLCG2, TMEM258, RTL8C, PTPN5, P3H4,
SDS, ZNF117, CADPS2, COBLL1, ACP1, CTSV, TRAF7, CELA2A, SCRIB, DYNLL1, PAOX, PRDX1, ESPN, LOC101059935, CCN5, PRCP, YIPF1, CFAP36, EPPIN, NEK4, CTSF, HNRNPU, ELP6, TP73, PRKCI,
FERMT1, TEKT1, RFC5, ASPSCR1, RIPK3, HDC, OR52E4, SLX9, MRPL10, MMP17, MSL2, BBS12, COMMD6, NT5C3B, LY6G5B, IRAK4, FCHO2, NUDT11, IWS1, DPT, GRIN2C, HIVEP3, MORN4, RNF113A, SEC11C,
PDLIM2, SMIM10, ARMCX1, PLXDC2, MRPS18A, L3MBTL2, ZBTB37, ZDHHC5, H2BC8, GLB1L2, FN1, CYP2W1, TBX4, CDK11A, CLIP3, HSBP1, SGK1, NUP62, ARHGAP27, NDP, HCK, ZNF397, ENDOU, RHCE, HDGF,
TARS3, DPYSL5, NXT2, ATP2C2, GOLGA8O, SYNE2, SUOX, LOC100996643, NDUFB11, HBM, ABITRAM, MAPK10, GIN1, ADCK2, ADAMTS17, GNA13, MBD6, CHI3L2, CSF1R, GPRC5B, UEVLD, ROPN1L, RBM38, ABHD12, PSMF1,
DEPDC4, MT1X, ZBED4, SFT2D1, FAM86B2, YIPF3, RGPD6, TRAP1, MAPK14, RAB5B, ANG, FKBP1A, CAMSAP2, HNRNPDL, MZT2A, SHROOM1, RAB3IL1, UNC5CL, GPR107, GABRB3, ERN2, MTX3, SYMPK, GABPA, BABAM2,
HSPG2, ING1, ESD, H4C8, ARHGEF11, ZNF395, NSF, HENMT1, MMAA, ARL11, SCN9A, RNF183, RNF220, EFCAB7, ANKZF1, CRY1, GSTCD, WASH6P, RAB38, BPNT2, SREBF1, ZNF554, SLPI, KCNMB4, AFMID,
JDP2, PARP16, GARIN6, ITGB1BP2, SLC30A9, ZC4H2, REP15, CSMD3, CLEC1B, ZFP69B, ZC3HAV1L, COPB1, DCAF8L1, CREBRF, C9orf50, RAB11FIP2, COL10A1, NIBAN3, AC145212, TMEFF2, CHD9, ARAP1, PCSK1, LAMTOR5, WDR1,
KLHL42, USP17L10, MARVELD2, MRPS21, ERC2, CSDE1, RAB33B, DDX10, BTG1, SLX4IP, ATP6V1D, TRIM27, WNK2, PFKL, HIGD2B, CCDC85C, SNX3, GORASP1, PSMA2, GNA11, ALMS1, DNAH1, RACGAP1, MRPS28, TLE1,
PABPC1L, MMP15, LRRC3, SLC49A3, GPR108, ZCCHC12, CNPY3, CCDC182, DCUN1D2, TBPL2, NME1, HLA-F, INPP5F, DNAAF5, FMO3, VTI1B, MLH3, NHERF4, MDFI, PELI2, ZFHX2, MAGED1, WDR33, LBP, PDGFRL,
TGM5, TOR1AIP1, TMEM259, SYCE1L, ASPRV1, CASQ2, SCAF1, FREM1, CATSPER2, ZNF124, CDH19, PFKFB3, GOLGA8K, LAPTM4B, Q9H960, CDKN3, LSAMP, APOLD1, FCGRT, CCNDBP1, RASSF7, NCS1, GRB7, KCNT1, SPIDR,
NDUFAF7, MAP1LC3B2, IRF2, ETHE1, STEAP3, HGSNAT, TUBB, CPLX4, NPY2R, PPP2R1A, TRH, IFI27L2, UQCRC2, LRRC14B, APOBEC3C, MLST8, PLSCR3, CHD6, CHST8, TMEM38A, CYBC1, OAZ2, ABCA2, DMTF1, ATOH7,
ZFP42, POLR2L, METTL26, ADRB1, TMLHE, PP13439, NUP35, LTAP1, CCR1, GPATCH1, BTD, STOML3, RPL4, BBS4, RDM1, BRWD3, MSX1, PHIP, RP2, IFFO1, SEC24B, TRPV4, H4C11, TGM3, SND1,
SPRR2A, ANKRD49, DNAI1, STK33, IGFBP7, ABLIM2, SUMO2, JAKMIP1, JMJD1C, UVRAG, EXOC3, ST3GAL6, NUF2, TOPORS, CPT2, NRN1L, DPM3, IFNB1, MGRN1, OR5A2, COL1A2, PAX3, CCL24, KIAA1586, CEP250,
ZDHHC16, DPY30, MIA2, CT45A2, WWTR1, IP6K1, LPP, LAMA2, SCN5A, PTGR2, HPGDS, ELOF1, TACC3, SUGT1, DSTN, FAM24A, CCDC163, DISC1, EFNA1, MAP3K3, NSUN2, ACSS3, CYS1, B3GALT5-AS1, FER1L6,
H3C15, ADCY6, ERCC4, NFS1, DPP4, RBM15B, DPH5, UBQLN3, CLDN4, UBE2D3, CYP2S1, SLC22A3, MRPL24, SRGAP1, RPP25, TCEAL3, SASH3, LILRA4, HECW2, MMP24, UBE2V1, AK7, ZNF524, ARL5C, MTFP1,
CDH12, MYO15B, EMC1, TENM2, YY1AP1, RPP30, ARPC3, ZNRF3, LAIR1, BCL2L14, LAMTOR2, TIMM22, SNTB1, EVL, KPNA5, DDTL, USF3, G3BP1, C9orf163, ETV5, SLC12A9, SERPINI2, SYNJ2BP, SF3A3, CCPG1,
NOTCH2NLA, CAVIN2, TCF3, BLOC1S4, RAB11FIP1, PCBP2, RALGAPA2, ZNF618, TAS1R1, AGRP, PPP1R3E, RTEL1-TNFRSF6B, LOC100130015, LIN28A, LYZL1, STK32B, NPPA, ANLN, NRBF2, DDX31, FKBP3, COG1, KLHL25, HIGD1A, DEPDC7,
TOR3A, MLLT6, HMGB1, OTOF, GIMAP4, GCSAML, ANXA8L1, FAM133A, C1orf21, LRGUK, WBP4, MSR1, ATP5MC2, POLA2, ATP5MJ, WDR89, POLI, XPC, OSR2, RPL36AL, CHST9, COL9A3, C1orf167, BCL7B, FAAH2,
PLPP2, MAPKBP1, MED13, TAS2R5, ANGPT4, AHSG, DAB2, OTUD5, MPPED2, SYNPO2, PTCD3, ADISSP, ZNF30, CFD, NKX3-1, DDX49, SEMA3G, GGCX, PRRT3, MDC1, NUP62CL, KIFC1, TENT4A, ATOSA, NFIX,
TBC1D19, CSTF1, MOCS3, CD55, CPQ, RAB31, ATP6V1G1, RIMBP3C, FUZ, STOX1, ATIC, ATP4A, POGZ, RPS14, CARMIL1, GOLGA8R, MBD1, KAT6A, NCAPG2, SHARPIN, ROMO1, HSF2, RNF10, LAMP1, SLC16A1,
RUVBL1, GNB4, KCNJ9, GATA2, OFCC1, ZNF318, COL15A1, HAUS1, NEMF, TENT5A, TRAPPC11, RBM14, EDN1, GFRA3, TMUB2, RAD21, TENT4B, SF3B3, BRCA2, NLK, NDRG2, RPP40, RCC1L, PDE6A, SPNS1,
CUX2, RASD2, SAMD9L, CTDSP2, DLEU1, KLF7, FAM153A, OR10R2, ARSL, L3HYPDH, PDLIM4, SPA17, GNRHR2, TBR1, LRRC71, MTCH1, SFXN5, FBN1, PTPRK, PPP2R5E, GRK3, C16orf46, SLC22A8, CD300A, SORL1,
POLE3, PARVB, LRATD2, DLAT, KIF25, MRPS24, FAM180B, WNK3, ST3GAL3, WDFY4, UBLCP1, PRAMEF12, PCYT2, COX7A2L, ST7L, CMKLR2, RFTN2, GLDC, SEPTIN3, ARHGEF3, PARN, PCNX2, CDHR5, NVL, FABP6,
MCM4, PLTP, TNNC2, GAGE2A, SIRPG, PAXBP1, GON4L, CASKIN1, CA11, MAP2K3, VPS53, CALML3, C8orf33, ISG20, FOXRED1, GPX7, RILPL1, PLEKHM1, ATG2B, DHX32, PHACTR1, WDR73, CHST5, CAMSAP1, NUDT14,
MCTP2, DIAPH3, MOXD1, CX3CR1, ZNF214, CIART, LY96, LARP1B, B3GNT1, ABCA1, ERICH6B, B1B108, MMP16, PHTF2, CRELD1, GRAMD1A, NCAPH2, BLTP2, HNRNPC, MRPL51, PI4K2B, STAMBP, ZYX, MXD3, C5orf24,
ACO2, USP5, SKAP2, ITSN1, STS, WDR45, OR6B2, NPHS2, NKG7, CFAP184, MPHOSPH6, RPS11, FOSB, OAS1, C5orf58, CIMIP6, MYL9, DNAJC6, CAP1, TMEM31, TSLIG2, FGF13, ZFP36, ZNF7, ZNF585A,
CD320, TPSAB1, RAD18, BTN3A2, C5AR1, SAXO6, SCAMP5, CDK5RAP2, GNAQ, RPF2, C5orf34, MAS1, SUGP1, JKAMP, TMEM119, MIR1915HG, IFT57, ZMAT3, TEAD1, RIC3, TBC1D23, ULK4, TBC1D20, INPPL1, SERPINA11,
MST1, SSX3, PRPF40A, PEAK3, VENTX, RTF1, TMEM94, TTC4, ARHGDIB, DSG2, RPL27, KCTD2, FOXN1, CCDC124, VPS26C, PSMA1, SLC16A5, NRDE2, TACC2, OLFM4, RBBP9, MRPL3, DERL3, TDRD3, IFIT5,
NOL8, GPR88, POU5F1, AGMO, CNR2, DXO, CCDC140, VEPH1, POTEE, ALDH6A1, CHIA, BLOC1S5, HUNK, C21orf91, LRRN4CL, AMBRA1, PPP1R13B, FBXO44, RPH3AL, USP9Y, ZNF16, NCOA7, CPN2, TCF7, SNX16,
PDIA3, MAP2K2, CHMP7, IGFBP6, CCNB2, SAMHD1, TAF1, TFAP2C, A2A3Q1, LGR6, SLC43A1, CUL2, MTURN, ALDH5A1, MYG1, REEP3, PCDHB3, CT45A3, TMEM156, C9IZ59, MAPT, TRAT1, CDPF1, MICAL3, RASA3,
SDC2, TNFRSF6B, AOAH, PACS2, CIP2A, B3GALNT2, RNF215, HPCAL4, FGR, OSBPL11, PAGE4, CTSZ, CERS6, HMCES, C19orf47, MEGF9, H2AC14, GPR146, SERPINA5, NKAP, EPHA5, C9J9V8, SFN, C1orf94, TNIK,
APEX2, IFNG, DEPTOR, NAA20, KCNA5, NLRP1, C8orf76, GTF3A, SLC1A1, IRAK3, DNMT1, NOAZFP, POLR1B, GGTLC2, C12orf42, STRIP2, PCDHB4, PTDSS2, TOMM20, HIBCH, IFT43, PPP1R1B, ZXDC, UPF3B, HYCC2,
CASP4, LPCAT3, LPGAT1, ADAMTSL5, KIF5A, ATP5PD, TMEM11, HOXC5, BEND6, KLHL7, WBP1, CPSF3, PGM2, LYPD1, ATG4D, SCAND1, DHX33, SPP1, BCL7A, CD48, SPEF1, PLXNB1, ALDH9A1, MEAK7, UBR3,
GARIN5A, ARRB1, ACR, MFAP3L, ATF6, DACT1, CLCN2, SLC25A2, TMEM134, ZNF444, EXOSC9, ARHGEF12, KPNA4, DMP1, TTLL6, TMIGD1, DNAJC28, WASHC4, IGFLR1, HMG20A, SCAF11, EEF1D, HK1, PWWP3B, ARIH1,
LMCD1, GM2A, DESI2, SLC20A1, PCDHB11, EIF4EBP3, KCNH7, GREM2, GSDMA, TMEM63A, QTGAL, SURF6, CBX5, PRUNE1, SH3PXD2A, APOOL, C19orf48P, ABRA, CCAR1, IL1RAPL1, BAZ1A, NR2C2AP, API5, CFAP210, NDUFA10,
TBC1D4, PLSCR1, NPR1, STX1A, PAN3, MKS1, DNASE2, ILRUN, SAV1, RANBP1, NR1D2, BTBD10, MC4R, KMT5C, SLTM, IFITM1, SCAMP3, DCUN1D3, LSR, SMAGP, SLIT1, CDIP1, CXCL16, ITGA2B, OOSP1,
PITHD1, RNF148, ST3GAL2, RPL18, ARHGAP5, CMA1, SLC46A3, FAM161B, RNH1, ADAM22, SALL4, SERINC1, FADS1, RBM39, HOXC11, GALNT9, PCMTD2, GARIN3, FAM153CP, UPK3A, AAMP, HBA2, ATOX1, PLEKHA5, RAB23,
VRTN, GNE, NYNRIN, RAI2, PCSK4, AMER1, NTN4, ZNF484, PDCD7, METTL23, SULT1A3, BLK, NOP9, CCDC30, CFAP92, PRELID3B, AC006547, CEACAM18, COX4I1, HEXIM2, NBPF14, TXN2, ZNF93, PRMT1, THOC3,
USP12, ZNF765, CRYBG2, HEPH, SECISBP2L, APOBEC4, ARPC2, ENG, COQ10B, SCN8A, PRIM1, SOCS3, CYP51A1, CDC42BPA, ACTMAP, GSTT2, IFI30, HOXC12, TMEM232, LRRC32, RAMP3, MRPL36, TMEM252, C19orf12, EDARADD,
SFRP2, COMP, SLC25A12, GLCCI1, CFAP68, IPO13, DUS2, BDH2, VWA5B1, PYGO2, MAP3K8, CYP7B1, UBOX5, SIGIRR, THBS3, CD74, MTA1, CIAO2A, LRRC3C, RALGPS2, TRIM47, VWA2, ZNF516, IMPDH2, TRIM6,
SACS, TMEM235, DNAAF3, GPX8, COPA, CSTF2, CADPS, UBE2O, TMEM185A, HEATR1, RPLP2, TMEM245, SART1, DUSP14, NUDT13, FHAD1, NEK7, FAM50A, EIF4E3, ADAM32, KCNS2, ZNF721, ARHGAP23, GFM2, PLCH1,
CDCA7, PPFIA1, PPIG, DDX55, BDKRB1, MEAF6, PFN2, LAS1L, PIAS3, GJA8, IKBKG, HSPH1, ASGR2, TFRC, CSNK1A1, GIP, PRKAR1B, GYG1, DKFZP666M039, LRRC70, BHLHE40, GSTA4, ARHGAP4, TLX2, IFT70A

Gene set: Ovary
